Organism: Homo sapiens
Source: Enrichr library COVID-19 Related Gene Sets 2021
Set type: gene sets from coronavirus studies: infection signatures, host interactors and screen hits
Resource: https://maayanlab.cloud/covid19/

Genes (479):
DSEL, DECR2, TSPAN6, MCM7, RANBP1, PKM, GTSE1, NPBWR1, LAGE3, KIF4A, PLK1, DPP3, PRC1, SQLE, CYB5B, TMX4, MEDAG, NUDC, SNCA, THEM6, TPPP3, CA12, TONSL, ACSS2, CTSH,
NHP2, AP2M1, LYZ, MMAB, HR, SFXN2, MCM2, JMJD8, VDAC3, POLD1, FBXW9, HPDL, SNAPIN, SLC25A1, CDH6, CENPV, TRAPPC2L, CYP51A1, HSPE1, BIRC5, CD320, IL17RB, POLR2E, EPHB6, TRNP1,
TMT1B, NEFL, EFTUD2, DNLZ, DHCR24, ACACA, SKP2, FOXM1, TEX15, NCAPD2, DCTPP1, SYT12, TMEM97, CENPI, IPO4, MCM4, SDR39U1, CDCA2, HSD17B7, POLR3K, ENO1, TPX2, LDHB, HSPA1B, SRPRB,
ANKS4B, PFN1, PROM2, SOSTDC1, TRIP13, MCM3, CLN6, NME1, PRPS1, CAPN8, SAC3D1, SLIRP, SF3B5, POLR2F, POLD2, PDGFD, HSPA8, IGFLR1, SPP1, SCARA3, LRPAP1, TROAP, COXFA4, LMNB2, IMPA2,
ADI1, HDAC1, THAP11, TMA7, ANXA5, GALM, NDUFB11, PAGR1, E2F2, MPV17L, THOC3, SPC24, PGRMC1, VAV3, RNASEH2C, GINS4, TMEM129, CRYM, AGFG2, FANCI, PCSK9, CCT3, ANXA9, THRA, MPND,
PMVK, EPN3, RIBC2, RAB36, GINS2, MRPL3, SNRNP40, CTXN1, SRSF2, IGFBP6, MIPEP, PRR15L, UROD, TUBB4B, FZD1, RAMP1, SIGMAR1, E2F1, COPS6, SDHA, TESC, HSPA1A, SYNGR1, TSPAN8, ANXA13,
CDC20, RRM2, MANEAL, ORC1, THOP1, BCL7C, FADS2, CENPM, SLC25A10, SLC2A8, DDC, DGCR6L, PIH1D1, CALM1, AIFM1, RPA1, FGFR3, HOGA1, DPYSL3, PACSIN3, RPN1, COMMD4, LMNB1, RUVBL2, MKI67,
FDPS, DERL3, FAM149A, KRT8, NDUFB2, UBE2C, TUSC2, DHFR, BCL2L12, SNRNP25, PSMB3, CACYBP, ZNF580, VASH1, PMPCA, KIF22, MYH10, ANAPC15, UQCR11, SACK1D, CAT, SPR, TSPAN12, WDR90, GCSH,
TM7SF2, IHH, F12, TRMU, PRADC1, NCAPG2, ALG1, MIEN1, KIF18B, GBA1, PSMD3, GPS1, HPGD, ISYNA1, NCAPH, RECQL4, EMP3, RAD54L, DTYMK, ELP6, QPCTL, TINAG, TELO2, ANXA10, TMT1A,
MRPL12, PPP1R16A, PTDSS1, DHCR7, CCNF, POLE4, TSPAN3, CENPO, HMG20B, PCNA, IDH2, CHDH, SDF2L1, PCYT2, TUB, HNRNPAB, WWOX, SAPCD2, EIF5A, CSPG5, KIFC1, TOMM40, NDUFB7, CDCA3, UBE2E3,
KIF23, PSRC1, SGK2, MRPL41, ELOVL6, ARHGEF39, PEBP1, FBXO9, ANKRD54, NUBP2, NCAPD3, ALDH1A2, GAMT, MVD, ARL6IP4, ZWINT, DNAAF3, MAOB, MIF, VIL1, CENPA, LRRC45, COX8A, CDC45, TACC3,
TIPE1, LSS, NDUFA8, TRIM54, CAMKMT, BUB1B, CDC6, SLC33A2, AHSA1, TMEM147, IFT122, SPAG5, EIF3B, CHAF1A, IFT25, RFC2, LRWD1, NCLN, RABEP2, TBL3, UPK1B, WDR54, SDC1, NRM, TUBA1A,
VPS26B, SMAD6, TMEM201, CYB561, MANF, SCD, BLTP2, KCNK2, MLEC, TM4SF4, CTDSPL, NETO2, RERG, TCTN3, FEN1, HES6, FGFR4, CLDN10, CENPT, PRKDC, TBCD, GALNT10, RFC5, RBM14, MNS1,
OST4, TMEM237, KIF12, CDKN2C, HNRNPM, CCDC34, PARP1, IGSF9, CCNB1, ESPL1, WDR83OS, HEXIM1, NDUFB10, GMNN, LSM7, PXMP2, KATNB1, PLEKHB1, GCAT, FASN, EMP2, TYMS, HSD17B10, MCM5, RARRES2,
ENDOG, MALL, CUTA, SPC25, CENPF, PKDCC, PASK, DBI, TICRR, COMMD9, MPC2, PGAP3, SHMT1, GMPPB, FDFT1, TIMM21, GJB1, NHERF1, TIMM8B, ARHGEF19, IDI1, ALYREF, ALDH16A1, NTHL1, NEB,
ASB9, NT5DC2, ORAI2, TMEM213, MME, HMGB3, UCP2, CAPS, CHST7, SNRPD3, AIF1L, PIF1, NSDHL, BCKDHB, SCGN, KPNA2, ID2, CASR, KCNMB4, IMP3, DPCD, CISD3, PGP, ICMT, ROGDI,
MCM6, FAM81A, ATP6V0D1, CAPNS1, ERI3, AHCY, POP5, ACAT2, SAP30, CPNE1, ATP6V0E2, NDUFAB1, AADAT, STXBP6, RPGRIP1L, ZFYVE21, ACLY, APMAP, HS6ST1, SAMD1, CHCHD6, LRP8, MVK, PIN1, HJURP,
CETN2, MXD3, ARMC6, CRIP2, AURKA, STEAP3, MRPL11, IVNS1ABP, TOP2A, COX5B, AGR2, LIG1, HADH, CLDN2, TMEM141, PRDX2, SLBP, SLC39A4, EIF2B1, DCXR, NDUFS3, LMAN2L, AQP1, MAPKAPK3, AK2,
FANCG, MCCC1, DLGAP5, OSBPL7, MDH1, ID1, BDH1, UHRF1, KIF2C, CDKN3, NCAPG, KIF20A, ASF1B, MYL6B, VCAN, VWA1, CHRNA5, TUBA1B, ANAPC5, SIVA1, FAM229B, PGK1, EBP, BRI3BP, DHRS1,
RHNO1, CYS1, AMDHD2, PHB1

Gene list: 500 genes down regulated by SARS-COV-2 infection of Calu3 cells
